Organism: Homo sapiens
Source: Harmonizome dataset HMDB Metabolites of Enzymes
Set type: metabolite
Association: protein-metabolite associations by manual literature curation
Measurement: association by literature curation

Genes (34):
APOA1, APOA4, APOA5, APOB, APOC3, APOE, CD36, CEL, CES1, CETP, CPT1A, CPT1B, CPT2, DGAT1, DGAT2, LIPA, LIPC, LIPE, LIPF, LIPG, LPL, MGLL, MOGAT1, MOGAT2, MOGAT3,
MTTP, P4HB, PLB1, PNLIP, PNLIPRP1, PNLIPRP2, PNPLA3, PNPLA4, SLC27A1

Gene set: TG(18:1(9Z)/20:4(8Z,11Z,14Z,17Z)/20:2n6)
Link: http://www.hmdb.ca/metabolites/HMDB50208
